MP_INCREASED_VERTEBRAE_NUMBER
Mus musculus, MSigDB 2026.2.Mm, Mammalian Phenotype Ontology

an increase over the normal number of the bony segments of the spinal column

Exact source: MP:0004644

Members (37):
- Myoz1 (myozenin 1)
- Jarid2 (jumonji and AT-rich interaction domain containing 2)
- Arl4d (ADP-ribosylation factor-like 4D)
- Prmt3 (protein arginine N-methyltransferase 3)
- Trmt10a (tRNA methyltransferase 10A)
- Gdf11 (growth differentiation factor 11)
- Polr1e (polymerase (RNA) I polypeptide E)
- Pex3 (peroxisomal biogenesis factor 3)
- Cpap (centrosome assembly and centriole elongation protein)
- Acvr2b (activin receptor IIB)
- Sgo1 (shugoshin 1)
- Hoxa11 (homeobox A11)
- Mta1 (metastasis associated 1)
- Zbtb16 (zinc finger and BTB domain containing 16)
- Efna1 (ephrin A1)
- Pcsk5 (proprotein convertase subtilisin/kexin type 5)
- Prmt2 (protein arginine N-methyltransferase 2)
- Rpl38 (ribosomal protein L38)
- Npr3 (natriuretic peptide receptor 3)
- Fgfr1 (fibroblast growth factor receptor 1)
- Krt90 (keratin 90)
- Kmt5b (lysine methyltransferase 5B)
- Ezh2 (enhancer of zeste 2 polycomb repressive complex 2 subunit)
- Dusp4 (dual specificity phosphatase 4)
- Hoxd11 (homeobox D11)
- Usp42 (ubiquitin specific peptidase 42)
- Slx4 (SLX4 structure-specific endonuclease subunit)
- Dscc1 (DNA replication and sister chromatid cohesion 1)
- Spns2 (SPNS lysolipid transporter 2, sphingosine-1-phosphate)
- Hoxa10 (homeobox A10)
- Asxl1 (ASXL transcriptional regulator 1)
- Gsk3a (glycogen synthase kinase 3 alpha)
- Stx8 (syntaxin 8)
- Kat14 (lysine acetyltransferase 14)
- Brdt (bromodomain, testis-specific)
- St18 (suppression of tumorigenicity 18)
- Rpl24 (ribosomal protein L24)
